MP_ABSENT_EYE_MUSCLES
Mus musculus, MSigDB 2026.2.Mm, Mammalian Phenotype Ontology

absence of the muscles of the eye

Exact source: MP:0013929

Members (5):
Morc2a Brd2 Pitx2 Psph Myf5
